Phenotype: Elevated circulating calcifediol concentration
Species: Homo sapiens
Database: Human Phenotype Ontology gene annotations
Description: The concentration of calcifediol in the blood concentration is above the upper limit of normal.
Identifier: HP:0031414
Synonyms: High serum 25-hydroxycholecalciferol; High serum calcidiol; High serum calcifediol
Parent terms: is a Abnormal circulating vitamin D concentration

Genes in whose patients this phenotype was looked for and not seen (1):
- SLC34A3 (solute carrier family 34 member 3): hereditary hypophosphatemic rickets with hypercalciuria (OMIM:241530, 0/5)
